# ATAC complex

Organism: Danio rerio
Source: Gene Ontology annotations
Aspect: cellular component
Evidence codes: IBA biological aspect of ancestor; IEA electronic annotation

A chromatin remodeling complex that regulates transcription via acetylation primarily of nucleosomal histones H3 and possibly H4. Shares the histone acetylation (HAT) module of GCN5/PCAF-ADA2-ADA3-SGF29 (or orthologs) with the related SAGA complex (GO:0000124). Contains HAT subunits GCN5 or PCAF in a mutually exclusive manner. In addition to the HAT module contains DR1/NC2B, KAT14, MBIP, WDR5, YEATS2 and ZZZ3 or orthologs. Also regulates the activity of non-histone targets and orchestrates mitotic progression by regulating Cyclin A degradation through acetylation.

Genes annotated directly (4):
- kat2a (lysine acetyltransferase 2A): part of, IBA
- yeats2 (YEATS domain containing 2): part of, IEA
- kat2b (lysine acetyltransferase 2B): part of, IBA
- kat14 (lysine acetyltransferase 14): part of, IEA

Identifier: GO:0140672
Synonyms: Ada two A containing complex; Ada Two-A containing complex; Ada-Two-A-containing complex; ADA2A-containing complex; G-ATAC complex; KAT2A-containing ATAC complex
Parent terms: is a SAGA-type complex
